Disease: syndromic microphthalmia 13
Species: Rattus norvegicus
Database: Alliance of Genome Resources disease annotations
Description: A syndromic microphthalmia characterized by colobomatous microphthalmia, microcephaly, short stature, and psychomotor retardation that has material basis in mutation in the HMGB3 gene on chromosome Xq28.
Identifier: DOID:0111811
Synonyms: colobomatous microphthalmia with microcephaly, short stature, and psychomotor retardation; MAINE MICROPHTHALMOS; MCOPS13; X-linked colobomatous microphthalmia-microcephaly-intellectual disability-short stature syndrome
Parent terms: is a X-linked monogenic disease; is a syndromic microphthalmia; is a microcephaly
Evidence codes: IEA electronic annotation

Associated genes (2):
- Hmgb3l1 (high mobility group box 3 like 1): implicated via orthology, IEA based on HMGB3 (Hsa)
- Hmgb3 (high mobility group box 3): implicated via orthology, IEA based on HMGB3 (Hsa)
